Organism: Homo sapiens
Source: miEAA, miRPathDB GO Biological process mature

microRNAs (6):
- hsa-miR-33a-5p
- hsa-miR-625-3p
- hsa-miR-126-3p
- hsa-miR-138-5p
- hsa-miR-378a-3p
- hsa-miR-451a

microRNA set: fatty acid transport
